Regulatory T(Treg) cell, Scalp
Homo sapiens, CellMarker 2.0

Cell Ontology: CL:0000815
Papers: Profiling the human hair follicle immune system in lichen planopilaris and frontal fibrosing alopecia: can macrophage polarization differentiate these two conditions microscopically?. The British journal of dermatology 2019 (PMID 31883384) | Scalp and serum profiling of frontal fibrosing alopecia reveals scalp immune and fibrosis dysregulation with no systemic involvement. Journal of the American Academy of Dermatology 2021 (PMID 34044102)
Tissue: Scalp
Condition: normal

Marker genes (4):
- FOXP3 (forkhead box P3): experiment (PMID 31883384, 34044102)
- TGFB3 (transforming growth factor beta 3): experiment (PMID 34044102)
- CD27 (CD27 molecule): experiment (PMID 34044102)
- TGFB1 (transforming growth factor beta 1): experiment (PMID 34044102)
